Organism: Homo sapiens
Source: Human Phenotype Ontology gene annotations

Genes with this phenotype in their diseases (1):
- IL11RA (interleukin 11 receptor subunit alpha): craniosynostosis and dental anomalies (OMIM:614188, 1/2)

Phenotype: Absent malleus
Aplasia of the malleus.
Identifier: HP:0011455
Parent terms: is a Abnormal malleus morphology
